Organism: Homo sapiens
Source: Enrichr library Azimuth 2023
Set type: marker genes of a cell type
Resource: https://azimuth.hubmapconsortium.org/

Genes (9):
- PDE4D (phosphodiesterase 4D)
- TOX (thymocyte selection associated high mobility group box)
- LINC01482 (long independently transcribed non-coding RNA 1482)
- PIK3C2G (phosphatidylinositol-4-phosphate 3-kinase catalytic subunit type 2 gamma)
- ABTB2 (ankyrin repeat and BTB domain containing 2)
- AQP2 (aquaporin 2)
- GATA3 (GATA binding protein 3)
- GRIP1 (glutamate receptor interacting protein 1)
- KSR2 (kinase suppressor of ras 2)

Set: Kidney-L3-Cortical Collecting Duct Principal
